protein desumoylation
Escherichia coli K-12, Gene Ontology annotations

The process in which a SUMO protein (small ubiquitin-related modifier) is cleaved from its target protein.

Identifier: GO:0016926
Synonyms: desumoylation; protein desumolation
Parent terms: is a peptidyl-lysine modification; is a protein modification by small protein removal
Aspect: biological process
Evidence codes: IBA biological aspect of ancestor

Genes annotated directly (1):
- elaD (protease ElaD): involved in, IBA
